abnormally decreased volume of archenteron
Xenopus laevis, Xenbase phenotype annotations

Abnormal(ly) decreased volume of archenteron (Temporary definition).

Identifier: XPO:0115371

Genes whose perturbation gives this phenotype (2):
- abl2.S (ABL proto-oncogene 2, non-receptor tyrosine kinase S homeolog): mRNA injection PMID:22305799; morpholino injection PMID:22305799
- abl2.L (ABL proto-oncogene 2, non-receptor tyrosine kinase L homeolog): mRNA injection PMID:22305799; morpholino injection PMID:22305799
